GO term: purine ribonucleoside catabolic process
Species: Rattus norvegicus
Database: Gene Ontology annotations
Description: The chemical reactions and pathways resulting in the breakdown of any purine ribonucleoside, a nucleoside in which purine base is linked to a ribose (beta-D-ribofuranose) molecule.
Identifier: GO:0046130
Synonyms: purine ribonucleoside breakdown; purine ribonucleoside catabolism; purine ribonucleoside degradation
Parent terms: is a purine nucleoside catabolic process; is a ribonucleoside catabolic process; is a purine ribonucleoside metabolic process
Child terms with annotated genes: inosine catabolic process (4); adenosine catabolic process (4); guanosine-containing compound catabolic process (1)
Aspect: biological process
Evidence codes: ISO sequence orthology

Genes annotated directly (1):
- Enpp4 (ectonucleotide pyrophosphatase/phosphodiesterase 4): involved in, ISO

Further genes annotated to more specific terms (5):
Ada Pnp Urad Urah Xdh
